ZNF688 human tf ARCHS4 coexpression
Homo sapiens, Enrichr library ARCHS4 TFs Coexp

Set type: genes whose expression correlates most with the named gene across public RNA-seq samples
Resource: http://amp.pharm.mssm.edu/archs4

Genes (299):
ABC7-42418200C9.1, AC000367.1, AC004386.4, AC006386.1, AC006509.7, AC008686.1, AC010468.1, AC012005.1, AC073055.2, AC073065.3, AC091493.1, AFMID, ALG14, ANKRD19P, AP1M1, APOBEC3D, APOOL, ARHGEF10, ARHGEF26, ARID3A, ATAD3C, ATP1A4, ATP5F1A, BCDIN3D, BMPR1B,
BPNT1, BTBD7P1, BTN3A2, C10orf67, C1orf167, C2orf92, CA5A, CACNA1A, CACNA1D, CCBE1, CCDC170, CCNDBP1, CCNI2, CD47, CDKL1, CEP41, CEP43, CFAP251, CFAP74, CHST12, CHST5, CHST6, CICP27, CMB9-22P13.1, CNNM2,
CNR2, COA8, COMMD4, COX7B, CPEB1, CSF2RA, CTB-159G17.3, CTD-2062F14.2, CTD-2299E8.1, CTD-2521M24.4, DCUN1D3, DMAC2L, DNAJB5P1, DNASE1, DNMT3A, DPP6, EEF1A1P31, EMX2, ERCC4, EYA1, FAAP24, FADS3, FAM124A, FAM184B, FKBP9P1,
FOXP1, GAPDHP72, GBP1P1, GCM1, GDPGP1, GFOD1, GJD2, GMFB, GPLD1, GPM6A, GPR35, GPR85, GTF2H5, GTF2IP13, HEPACAM, HMGN1P14, HNRNPA1P40, HNRNPA1P54, HOXA5, HS3ST1, HTATSF1P1, HYPK, IBA57, IL6STP1, IRF2BPL,
KB-1980E6.2, KCNJ15, KCNJ2, KCNJ3, KLLN, LCMT2, LIN52, LIPH, LLNLF-187D8.1, LMOD3, LPAR4, LPIN3, LRRC37A, LRRC69, LRTM1, LYPD4, MACC1, MAFF, MARCKSL1P2, MARVELD2, MARVELD3, MAST4, ME2, MED19, MEMO1,
METTL2A, MIX23, MIXL1, MLLT3, MMAB, MMACHC, MOGAT3, MRPS23, MS4A2, MTATP6P2, MTCO1P2, MTCO2P22, MTCYBP18, MTHFD2P1, MTND4LP5, MTND4P24, MTRNR2L5, MYADML, MYO15A, MYO3B, NAALADL2, NABP1, NDUFV3, NEK8, NEUROD1,
NEUROD2, NIFKP4, NMD3, NOG, NPFFR1, NTNG1, NUBPL, NUGGC, OSBPL6, PAQR7, PCDHB1, PCDHGA10, PCNX2, PDE11A, PDGFA, PDZD7, PGBD4, PIAS2, PITX1, PLAG1, PLD5, PLEKHA3, POU2F3, PPARA, PPIL6,
PPM1K, PPM1N, PTGIR, PTGR3, RAB12, RAD52, RAD54L2, RAD9A, RASGEF1B, RBM22P2, REX1BD, RHD, RHOXF2B, RIC3, RILPL1, RNASEH2B, RNASEK-C17orf49, RNF122, RNF150, RNF168, RP1-34L19.1, RP11-111M22.2, RP11-113I24.1, RP11-154D6.2, RP11-15G8.1,
RP11-179A10.2, RP11-229P13.2, RP11-24B13.2, RP11-290O12.1, RP11-324H7.1, RP11-350G24.2, RP11-354K4.1, RP11-358L22.2, RP11-43P5.1, RP11-44M6.3, RP11-473P24.2, RP11-484L7.1, RP11-613M5.2, RP11-617J18.1, RP11-628J14.1, RP11-93O17.2, RP13-93L13.2, RP3-455H14.1, RP3-499B10.3, RP4-569D19.5, RP5-928E24.4, RPGRIP1, RPL32P3, RPS2P45, RPS3AP46,
RPS3AP5, RPS6KA6, RPSAP48, RSKR, RSRC1, SCAND2P, SCIN, SCLY, SCUBE1, SCYL3, SENP2, SENP7, SFI1, SHOX, SIX3, SLC25A45, SLC2A4, SLC60A2P1, SLITRK2, SLITRK4, SLITRK5, SNX22, SPATA17, SPATA4, SRGAP1,
STPG1, SULT1A1, SUZ12P1, SYCP3, SYT12, TFAP4, TIMM50, TMEM68, TNFSF13B, TPH1, TRIM41, TRIM72, TSLIG1, TTC28, TTC39C, U2AF1L4, UBTFL11, UBTFL9, UBXN11, USF1, USP27X, USP8, VDAC1P8, VRK3, WIPF3,
YIPF4, Z97634.3, ZBTB8A, ZBTB8B, ZC2HC1C, ZC3H8, ZNF26, ZNF268, ZNF302, ZNF320, ZNF333, ZNF397, ZNF414, ZNF527, ZNF557, ZNF578, ZNF66, ZNF665, ZNF70, ZNF891, ZNF90, ZNG1E, ZNHIT1, ZSWIM1
